Organism: Homo sapiens
Source: Enrichr library Reactome Pathways 2024
Set type: genes taking part in a curated pathway
Resource: https://reactome.org/download-data

Genes (134):
SEH1L, TRP-AGG1-1, NUP210, TNRC6B, POLR2E, H2BC14, NUP98, NUP58, AGO4, NUP50, MOV10L1, TRG-GCC1-1, NUP107, H2AX, TRH-GTG1-1, AAAS, DROSHA, H2AC14, H2AC18, TRA-TGC1-1, ANG, RANBP2, H2BC11, TRI-TAT1-1, TDRD1,
NUP155, TRQ-CTG1-1, TRD-GTC1-1, TSNAX, H2BC21, MYBL1, TRA-AGC1-1, TNRC6C, PLD6, H3C15, POLR2D, NUP85, H2BC9, FKBP6, PIWIL1, MIR23B, POLR2L, TRP-TGG1-1, POLR2F, TRR-ACG1-1, POLR2K, POLR2G, POLR2I, TRK-TTT1-1, NUP93,
NUP54, H3-3A, AGO2, H3C8, HENMT1, POLR2C, H2AB1, TRE-CTC1-1, PIWIL2, H2AJ, TPR, ASZ1, NUP153, NUP62, MAEL, TRM-CAT1-1, TNRC6A, H2AC7, POM121, TDRD9, H2BC15, TRV-CAC1-1, TDRD6, H4C1, NUP43,
DICER1, BCDIN3D, PRKRA, POLR2J, RAE1, NUP42, TRV-TAC1-1, RAN, TRE-TTC1-1, TRS-GCT1-1, NUP35, TARBP2, H2BC26, TSN, DDX4, H2BC3, NUP214, SEC13, H2AC4, NUP37, H2BC4, NUP205, AGO1, ELAC2, H2BC12,
POLR2H, TRK-TTT3-1, H2BC5, H2AC20, TRV-AAC1-1, TDRKH, POM121C, TRL-CAG1, H2AZ2, PIWIL4, POLR2B, NUP160, H2BC1, H2BC17, XPO5, NUP188, NUP133, TRG-CCC1-1, HSP90AA1, TRR-CCG1-1, IPO8, TDRD12, H2BC13, POLR2A, H2BC12L,
DGCR8, TRA-CGC1-1, NUP88, TRL-TAG1-1, MIR145, H2AC6, AGO3, TRS-CGA1-1, NDC1

Set: Gene Silencing By RNA
